Disease: gelatinous drop-like corneal dystrophy
Species: Homo sapiens
Database: Rat Genome Database disease ontology annotations
Description: An epithelial and subepithelial dystrophy that is characterized by severe corneal amyloidosis leading to blindness and that has material basis in homozygous or compound heterozygous mutation in the TACSTD2 gene which encodes the monoclonal antibody-defined, tumor-associated antigen GA733-1, on chromosome 1p32.
Identifier: DOID:0060449
Synonyms: amyloid corneal dystrophy, Japanese type; CDGDL; Corneal amyloidosis; GDCD; GDLD; GELATINOUS DROPLIKE CORNEAL DYSTROPHY
Parent terms: is a autosomal recessive disease; is a epithelial and subepithelial dystrophy; is a lattice corneal dystrophy
Evidence codes: EXP inferred from experiment; IAGP association of genotype and phenotype; IEP expression pattern

Genes annotated directly (2):
- TACSTD2 (tumor associated calcium signal transducer 2): EXP from CTD; IAGP from ClinVar; IAGP from OMIM; 1 more
- CLU (clusterin): IEP PMID:10502582
